Signature: Kidney_Twine03_132genes
Species: Homo sapiens
Database: GeneSigDB
Description: Table 1. One hundred thirty-two disease-associated transcripts in RCC PBMCs Transcripts are sorted by P value in the Student?s t test (t test P). Fold changes are reported as RCC average frequency/normal average frequency  in which a number equal to or greater than 2.0 represents a transcript induced in RCC PBMCs. The number of samples possessing levels greater than 10 ppm are presented for each transcript (No. freq >10)  and the number of samples in which the transcript was considered ?present? are also indicated (No. present). The last column indicates whether the transcript was detected in other settings or model systems  as appropriate. *na = not available. **EST = expressed sequence tag.
Tissue: Kidney
Study organism: Human
Platform: affy_HG-U95A
Source paper: PMID 14522937, Table11

Genes (120):
- MXI1 (MAX interactor 1, dimerization protein)
- HBD (hemoglobin subunit delta)
- CDC34 (cell division cycle 34, ubiquitin conjugating enzyme)
- PLAUR (plasminogen activator, urokinase receptor)
- FCAR (Fc alpha receptor)
- AQP9 (aquaporin 9)
- SELENBP1 (selenium binding protein 1)
- PIP4K2A (phosphatidylinositol-5-phosphate 4-kinase type 2 alpha)
- LHFPL2 (LHFPL tetraspan subfamily member 2)
- CCR1 (C-C motif chemokine receptor 1)
- PPARG (peroxisome proliferator activated receptor gamma)
- KLF6 (KLF transcription factor 6)
- CTSL (cathepsin L)
- CTNNAL1 (catenin alpha like 1)
- XK (X-linked Kx blood group antigen, Kell and VPS13A binding protein)
- TMEM158 (transmembrane protein 158)
- LILRB3 (leukocyte immunoglobulin like receptor B3)
- MAP2K3 (mitogen-activated protein kinase kinase 3)
- CLU (clusterin)
- GSPT1 (G1 to S phase transition 1)
- TUBB (tubulin beta class I)
- HBE1 (hemoglobin subunit epsilon 1)
- NFE2 (nuclear factor, erythroid 2)
- MARCO (macrophage receptor with collagenous structure)
- PDLIM7 (PDZ and LIM domain 7)
- BASP1 (brain abundant membrane attached signal protein 1)
- BAX (BCL2 associated X, apoptosis regulator)
- AQP3 (aquaporin 3 (Gill blood group))
- EPB42 (erythrocyte membrane protein band 4.2)
- BPGM (bisphosphoglycerate mutase)
- MPP1 (MAGUK p55 scaffold protein 1)
- FCGR1A (Fc gamma receptor Ia)
- TMOD1 (tropomodulin 1)
- LGALS3 (galectin 3)
- PARVB (parvin beta)
- MYL4 (myosin light chain 4)
- IL17RA (interleukin 17 receptor A)
- TPM1 (tropomyosin 1)
- S100A11 (S100 calcium binding protein A11)
- FOS (Fos proto-oncogene, AP-1 transcription factor subunit)
- PDZK1IP1 (PDZK1 interacting protein 1)
- PPP1R2 (protein phosphatase 1 regulatory inhibitor subunit 2)
- EREG (epiregulin)
- IL10RA (interleukin 10 receptor subunit alpha)
- RP11-645C24.1
- CCL2 (C-C motif chemokine ligand 2)
- THBS1 (thrombospondin 1)
- CD9 (CD9 molecule)
- PRDX2 (peroxiredoxin 2)
- DCAF11 (DDB1 and CUL4 associated factor 11)
- ADM (adrenomedullin)
- EFCAB13 (EF-hand calcium binding domain 13)
- GYPC (glycophorin C (Gerbich blood group))
- PDXK (pyridoxal kinase)
- SIAH2 (siah E3 ubiquitin protein ligase 2)
- IL1RAP (interleukin 1 receptor accessory protein)
- BSG (basigin (Ok blood group))
- SMOX (spermine oxidase)
- HAGH (hydroxyacylglutathione hydrolase)
- SPINK1 (serine peptidase inhibitor Kazal type 1)
- TUBB2A (tubulin beta 2A class IIa)
- KHSRP (KH-type splicing regulatory protein)
- GNA13 (G protein subunit alpha 13)
- RAP1GAP (RAP1 GTPase activating protein)
- S100A12 (S100 calcium binding protein A12)
- GUK1 (guanylate kinase 1)
- DUSP6 (dual specificity phosphatase 6)
- BCAP31 (B cell receptor associated protein 31)
- ALAS2 (5'-aminolevulinate synthase 2)
- SERPINB2 (serpin family B member 2)
- FABP5 (fatty acid binding protein 5)
- ACOT7 (acyl-CoA thioesterase 7)
- SOD2 (superoxide dismutase 2)
- ITGA2B (integrin subunit alpha 2b)
- NDUFB7 (NADH:ubiquinone oxidoreductase subunit B7)
- TSPAN5 (tetraspanin 5)
- IFNAR2 (interferon alpha and beta receptor subunit 2)
- PADI2 (peptidyl arginine deiminase 2)
- GMPR (guanosine monophosphate reductase)
- BLVRB (biliverdin reductase B)
- BAG1 (BAG cochaperone 1)
- GABARAPL2 (GABA type A receptor associated protein like 2)
- TLR2 (toll like receptor 2)
- BNIP3L (BCL2 interacting protein 3 like)
- YBX3 (Y-box binding protein 3)
- IL1R1 (interleukin 1 receptor type 1)
- TREX1 (three prime repair exonuclease 1)
- ETS2 (ETS proto-oncogene 2, transcription factor)
- GPKOW (G-patch domain and KOW motifs)
- SLC39A8 (solute carrier family 39 member 8)
- ANXA5 (annexin A5)
- CCL7 (C-C motif chemokine ligand 7)
- MICAL2 (microtubule associated monooxygenase, calponin and LIM domain containing 2)
- DMTN (dematin actin binding protein)
- S100P (S100 calcium binding protein P)
- OPTN (optineurin)
- PNP (purine nucleoside phosphorylase)
- IFIT3 (interferon induced protein with tetratricopeptide repeats 3)
- CSH1 (chorionic somatomammotropin hormone 1)
- TRIB1 (tribbles pseudokinase 1)
- KIAA0319 (KIAA0319)
- MMP9 (matrix metallopeptidase 9)
- FOXO3 (forkhead box O3)
- NAGPA (N-acetylglucosamine-1-phosphodiester alpha-N-acetylglucosaminidase)
- CXCL2 (C-X-C motif chemokine ligand 2)
- THBD (thrombomodulin)
- IL1RN (interleukin 1 receptor antagonist)
- CXCL8 (C-X-C motif chemokine ligand 8)
- REL (REL proto-oncogene, NF-kB subunit)
- PLIN2 (perilipin 2)
- NPRL3 (NPR3 like, GATOR1 complex subunit)
- SLC5A6 (solute carrier family 5 member 6)
- BCL2L1 (BCL2 like 1)
- MXD1 (MAX dimerization protein 1)
- FBXO7 (F-box protein 7)
- NUP214 (nucleoporin 214)
- SELP (selectin P)
- ATP2B1 (ATPase plasma membrane Ca2+ transporting 1)
- RALBP1 (ralA binding protein 1)
- SLC1A4 (solute carrier family 1 member 4)
